Organism: Pseudomonas aeruginosa PAO1
Source: Gene Ontology annotations
Aspect: molecular function
Evidence codes: IBA biological aspect of ancestor

Genes annotated directly (1):
- PA2822 (hypothetical protein): enables, IBA

GO term: L-methionine (R)-S-oxide reductase activity
Catalysis of the reaction: [thioredoxin]-disulfide + L-methionine + H2O = L-methionine (R)-S-oxide + [thioredoxin]-dithiol.
Identifier: GO:0033745
Parent terms: is a oxidoreductase activity, acting on a sulfur group of donors, disulfide as acceptor
